Set: basosquamous carcinoma
Species: Homo sapiens
Database: Harmonizome dataset DISEASES Text-mining Gene-Disease Association Evidence Scores
Set type: disease
Association: gene-disease associations from automated text-mining of biomedical literature
Measurement: association by text-mining

Genes (25):
PTGER4, GNLY, KCNAB2, ENG, TP53, MUC6, COL17A1, KRT14, GLI1, KRT8, PCNA, MLANA, MUC2, KRT5, MUC5B, CARD17P, TIMP2, SLC2A1, KRT20, MMP1, MUC1, KRT7, MB, TIMP1, SYP
